Organism: Drosophila melanogaster
Source: Gene Ontology annotations
Aspect: molecular function
Further genes annotated only to more specific terms: 450
Evidence codes: IEA electronic annotation

Genes annotated directly: enables, IEA (7):
PIG-O, CG4546, Argk1, Gnptab, Argk2, CG30274, Cds

GO term: transferase activity, transferring phosphorus-containing groups
Catalysis of the transfer of a phosphorus-containing group from one compound (donor) to another (acceptor).
Identifier: GO:0016772
Parent terms: is a transferase activity
Child terms with annotated genes: kinase activity (367); phosphotransferase activity, alcohol group as acceptor (286); phosphotransferase activity, carboxyl group as acceptor (3); phosphotransferase activity, nitrogenous group as acceptor (4); phosphotransferase activity, phosphate group as acceptor (19); diphosphotransferase activity (2); nucleotidyltransferase activity (69); phosphotransferase activity, for other substituted phosphate groups (19); phosphotransferase activity, paired acceptors (1)
